# GCGGGCG

Organism: Gallus gallus
Source: miEAA, miRBase Seed family mature

microRNAs (1):
gga-miR-12279-5p
